2-Methoxyestrone
Homo sapiens, Enrichr library Metabolomics Workbench Metabolites 2022

Set type: enzymes and proteins linked to a metabolite
Resource: https://www.metabolomicsworkbench.org/

Genes (18):
- UGT1A1 (UDP glucuronosyltransferase family 1 member A1)
- UGT1A10 (UDP glucuronosyltransferase family 1 member A10)
- UGT1A3 (UDP glucuronosyltransferase family 1 member A3)
- UGT1A4 (UDP glucuronosyltransferase family 1 member A4)
- UGT1A5 (UDP glucuronosyltransferase family 1 member A5)
- UGT1A6 (UDP glucuronosyltransferase family 1 member A6)
- UGT1A7 (UDP glucuronosyltransferase family 1 member A7)
- UGT1A8 (UDP glucuronosyltransferase family 1 member A8)
- UGT1A9 (UDP glucuronosyltransferase family 1 member A9)
- UGT2A1 (UDP glucuronosyltransferase family 2 member A1 complex locus)
- UGT2A2 (UDP glucuronosyltransferase family 2 member A2)
- UGT2B10 (UDP glucuronosyltransferase family 2 member B10)
- UGT2B11 (UDP glucuronosyltransferase family 2 member B11)
- UGT2B15 (UDP glucuronosyltransferase family 2 member B15)
- UGT2B17 (UDP glucuronosyltransferase family 2 member B17)
- UGT2B28 (UDP glucuronosyltransferase family 2 member B28)
- UGT2B4 (UDP glucuronosyltransferase family 2 member B4)
- UGT2B7 (UDP glucuronosyltransferase family 2 member B7)
